Organism: Schizosaccharomyces pombe
Source: PomBase single-locus phenotype annotations

Genes whose perturbation gives this phenotype (2):
- bbl1 (phosphatidate cytidylyltransferase): bbl1-9 (amino_acid_mutation, Not assayed or wild type, Substance quantification) PMID:25318672
- mga2 (IPT/TIG ankyrin repeat-containing transcription regulator): mga2delta (deletion, Substance quantification) PMID:42562571

Phenotype: normal cellular triglyceride level
A cell phenotype observed in the vegetative growth phase of the life cycle in which the amount of one or more triglycerides measured in a cell is normal (i.e. indistinguishable from wild type).
Identifier: FYPO:0006934
Synonyms: normal cellular TAG level; normal cellular triacylglycerol level; normal cellular triglyceride level during vegetative growth
Parent terms: is a normal level of substance in cell during vegetative growth
